Organism: Pan paniscus
Source: singleCellBase
Tissue: Brain

Markers, PMID 32424074 (1):
RELN

Cell type: Cajal-Retzius cells, Brain
Papers: Single-cell-resolution transcriptome map of Human, chimpanzee, bonobo, and macaque brains
